Organism: Homo sapiens
Source: miEAA, GO Annotations indirect mature

microRNAs (1259):
hsa-let-7a-2-3p, hsa-let-7a-3p, hsa-let-7a-5p, hsa-let-7b-3p, hsa-let-7b-5p, hsa-let-7c-3p, hsa-let-7c-5p, hsa-let-7d-5p, hsa-let-7e-5p, hsa-let-7f-1-3p, hsa-let-7f-2-3p, hsa-let-7f-5p, hsa-let-7g-3p, hsa-let-7g-5p, hsa-let-7i-5p, hsa-miR-1-3p, hsa-miR-100-3p, hsa-miR-100-5p, hsa-miR-101-3p, hsa-miR-103a-3p, hsa-miR-106a-3p, hsa-miR-106a-5p, hsa-miR-106b-5p, hsa-miR-107, hsa-miR-10a-5p,
hsa-miR-10b-3p, hsa-miR-10b-5p, hsa-miR-1178-3p, hsa-miR-1180-3p, hsa-miR-1180-5p, hsa-miR-1182, hsa-miR-1185-1-3p, hsa-miR-1185-2-3p, hsa-miR-1185-5p, hsa-miR-1193, hsa-miR-1199-5p, hsa-miR-1203, hsa-miR-122-3p, hsa-miR-122-5p, hsa-miR-1224-3p, hsa-miR-1224-5p, hsa-miR-1225-3p, hsa-miR-1226-3p, hsa-miR-1226-5p, hsa-miR-1227-3p, hsa-miR-1227-5p, hsa-miR-1228-3p, hsa-miR-1228-5p, hsa-miR-1229-5p, hsa-miR-122b-5p,
hsa-miR-1233-3p, hsa-miR-1233-5p, hsa-miR-1236-3p, hsa-miR-1237-3p, hsa-miR-1238-3p, hsa-miR-124-3p, hsa-miR-1245b-3p, hsa-miR-1246, hsa-miR-1247-3p, hsa-miR-1250-3p, hsa-miR-1251-3p, hsa-miR-1251-5p, hsa-miR-1252-3p, hsa-miR-1252-5p, hsa-miR-1255a, hsa-miR-1255b-2-3p, hsa-miR-1255b-5p, hsa-miR-1256, hsa-miR-1257, hsa-miR-125a-3p, hsa-miR-125a-5p, hsa-miR-125b-5p, hsa-miR-126-3p, hsa-miR-1260b, hsa-miR-1262,
hsa-miR-1264, hsa-miR-1265, hsa-miR-1267, hsa-miR-127-5p, hsa-miR-1270, hsa-miR-1271-3p, hsa-miR-1271-5p, hsa-miR-1273h-3p, hsa-miR-1273h-5p, hsa-miR-1275, hsa-miR-1276, hsa-miR-1277-5p, hsa-miR-1278, hsa-miR-128-1-5p, hsa-miR-128-2-5p, hsa-miR-128-3p, hsa-miR-1281, hsa-miR-1285-3p, hsa-miR-1285-5p, hsa-miR-1286, hsa-miR-129-5p, hsa-miR-1293, hsa-miR-1295a, hsa-miR-1296-3p, hsa-miR-1297,
hsa-miR-1301-3p, hsa-miR-1302, hsa-miR-1303, hsa-miR-1304-3p, hsa-miR-1304-5p, hsa-miR-1305, hsa-miR-1307-3p, hsa-miR-130a-3p, hsa-miR-130a-5p, hsa-miR-130b-3p, hsa-miR-130b-5p, hsa-miR-132-3p, hsa-miR-1321, hsa-miR-1322, hsa-miR-1324, hsa-miR-133a-3p, hsa-miR-133b, hsa-miR-134-5p, hsa-miR-1343-5p, hsa-miR-135b-3p, hsa-miR-136-5p, hsa-miR-137-3p, hsa-miR-138-5p, hsa-miR-139-5p, hsa-miR-140-3p,
hsa-miR-141-3p, hsa-miR-141-5p, hsa-miR-142-3p, hsa-miR-142-5p, hsa-miR-143-3p, hsa-miR-143-5p, hsa-miR-144-3p, hsa-miR-145-3p, hsa-miR-145-5p, hsa-miR-1468-3p, hsa-miR-146a-3p, hsa-miR-146a-5p, hsa-miR-146b-5p, hsa-miR-1470, hsa-miR-147a, hsa-miR-148b-3p, hsa-miR-149-3p, hsa-miR-149-5p, hsa-miR-150-5p, hsa-miR-151a-5p, hsa-miR-153-5p, hsa-miR-155-3p, hsa-miR-155-5p, hsa-miR-15a-3p, hsa-miR-15a-5p,
hsa-miR-15b-5p, hsa-miR-16-1-3p, hsa-miR-16-5p, hsa-miR-17-5p, hsa-miR-181a-5p, hsa-miR-181b-2-3p, hsa-miR-181b-3p, hsa-miR-181b-5p, hsa-miR-181c-5p, hsa-miR-181d-5p, hsa-miR-182-3p, hsa-miR-182-5p, hsa-miR-1825, hsa-miR-1827, hsa-miR-183-5p, hsa-miR-185-5p, hsa-miR-186-3p, hsa-miR-186-5p, hsa-miR-188-5p, hsa-miR-18a-3p, hsa-miR-18a-5p, hsa-miR-18b-5p, hsa-miR-1908-5p, hsa-miR-1909-3p, hsa-miR-190a-3p,
hsa-miR-191-5p, hsa-miR-1910-3p, hsa-miR-1913, hsa-miR-1914-3p, hsa-miR-1914-5p, hsa-miR-1915-3p, hsa-miR-192-3p, hsa-miR-192-5p, hsa-miR-193a-3p, hsa-miR-193b-3p, hsa-miR-193b-5p, hsa-miR-194-3p, hsa-miR-195-5p, hsa-miR-196a-3p, hsa-miR-196a-5p, hsa-miR-196b-5p, hsa-miR-197-3p, hsa-miR-197-5p, hsa-miR-1976, hsa-miR-199a-3p, hsa-miR-199a-5p, hsa-miR-199b-3p, hsa-miR-199b-5p, hsa-miR-19a-3p, hsa-miR-19a-5p,
hsa-miR-19b-3p, hsa-miR-200a-3p, hsa-miR-200a-5p, hsa-miR-200b-5p, hsa-miR-200c-3p, hsa-miR-200c-5p, hsa-miR-202-3p, hsa-miR-203a-3p, hsa-miR-204-5p, hsa-miR-205-3p, hsa-miR-205-5p, hsa-miR-2052, hsa-miR-2054, hsa-miR-208a-3p, hsa-miR-208b-3p, hsa-miR-20a-5p, hsa-miR-20b-3p, hsa-miR-20b-5p, hsa-miR-21-5p, hsa-miR-2110, hsa-miR-2113, hsa-miR-2114-5p, hsa-miR-2115-3p, hsa-miR-2117, hsa-miR-212-3p,
hsa-miR-212-5p, hsa-miR-214-5p, hsa-miR-215-5p, hsa-miR-216a-3p, hsa-miR-216a-5p, hsa-miR-216b-5p, hsa-miR-217-5p, hsa-miR-218-5p, hsa-miR-219a-1-3p, hsa-miR-22-5p, hsa-miR-221-3p, hsa-miR-222-3p, hsa-miR-222-5p, hsa-miR-223-3p, hsa-miR-223-5p, hsa-miR-224-3p, hsa-miR-224-5p, hsa-miR-2276-3p, hsa-miR-2276-5p, hsa-miR-2278, hsa-miR-2355-3p, hsa-miR-2355-5p, hsa-miR-2392, hsa-miR-23a-3p, hsa-miR-23b-3p,
hsa-miR-23b-5p, hsa-miR-23c, hsa-miR-24-3p, hsa-miR-2467-5p, hsa-miR-25-3p, hsa-miR-25-5p, hsa-miR-2681-5p, hsa-miR-2682-3p, hsa-miR-2682-5p, hsa-miR-26a-5p, hsa-miR-26b-5p, hsa-miR-27a-3p, hsa-miR-27a-5p, hsa-miR-27b-3p, hsa-miR-27b-5p, hsa-miR-28-5p, hsa-miR-296-3p, hsa-miR-296-5p, hsa-miR-297, hsa-miR-298, hsa-miR-299-3p, hsa-miR-29a-3p, hsa-miR-29b-1-5p, hsa-miR-29b-2-5p, hsa-miR-29b-3p,
hsa-miR-29c-3p, hsa-miR-300, hsa-miR-301a-3p, hsa-miR-301b-3p, hsa-miR-302a-3p, hsa-miR-302a-5p, hsa-miR-302b-3p, hsa-miR-302b-5p, hsa-miR-302c-3p, hsa-miR-302c-5p, hsa-miR-302d-3p, hsa-miR-302d-5p, hsa-miR-302e, hsa-miR-3074-3p, hsa-miR-30a-3p, hsa-miR-30a-5p, hsa-miR-30b-3p, hsa-miR-30b-5p, hsa-miR-30c-1-3p, hsa-miR-30c-2-3p, hsa-miR-30c-5p, hsa-miR-30d-3p, hsa-miR-30d-5p, hsa-miR-30e-3p, hsa-miR-30e-5p,
hsa-miR-31-5p, hsa-miR-3117-5p, hsa-miR-3118, hsa-miR-3121-5p, hsa-miR-3122, hsa-miR-3123, hsa-miR-3124-3p, hsa-miR-3125, hsa-miR-3126-5p, hsa-miR-3128, hsa-miR-3129-5p, hsa-miR-3132, hsa-miR-3134, hsa-miR-3135b, hsa-miR-3137, hsa-miR-3143, hsa-miR-3144-3p, hsa-miR-3145-5p, hsa-miR-3148, hsa-miR-3149, hsa-miR-3150a-3p, hsa-miR-3150b-3p, hsa-miR-3151-3p, hsa-miR-3151-5p, hsa-miR-3152-3p,
hsa-miR-3152-5p, hsa-miR-3154, hsa-miR-3155a, hsa-miR-3155b, hsa-miR-3157-5p, hsa-miR-3158-3p, hsa-miR-3159, hsa-miR-3160-3p, hsa-miR-3161, hsa-miR-3162-3p, hsa-miR-3163, hsa-miR-3164, hsa-miR-3165, hsa-miR-3166, hsa-miR-3173-3p, hsa-miR-3174, hsa-miR-3175, hsa-miR-3177-5p, hsa-miR-3179, hsa-miR-3180, hsa-miR-3180-3p, hsa-miR-3180-5p, hsa-miR-3183, hsa-miR-3184-5p, hsa-miR-3185,
hsa-miR-3186-5p, hsa-miR-3187-3p, hsa-miR-3187-5p, hsa-miR-3188, hsa-miR-3190-3p, hsa-miR-3190-5p, hsa-miR-3192-3p, hsa-miR-3192-5p, hsa-miR-3194-5p, hsa-miR-3196, hsa-miR-32-3p, hsa-miR-32-5p, hsa-miR-3202, hsa-miR-320a-3p, hsa-miR-320b, hsa-miR-320c, hsa-miR-320d, hsa-miR-320e, hsa-miR-323a-3p, hsa-miR-323a-5p, hsa-miR-324-3p, hsa-miR-324-5p, hsa-miR-328-3p, hsa-miR-329-3p, hsa-miR-330-3p,
hsa-miR-331-3p, hsa-miR-335-3p, hsa-miR-335-5p, hsa-miR-338-3p, hsa-miR-339-5p, hsa-miR-33a-5p, hsa-miR-33b-3p, hsa-miR-340-5p, hsa-miR-342-3p, hsa-miR-345-3p, hsa-miR-34a-5p, hsa-miR-34b-5p, hsa-miR-34c-5p, hsa-miR-3529-3p, hsa-miR-3605-5p, hsa-miR-3606-5p, hsa-miR-3609, hsa-miR-361-5p, hsa-miR-3611, hsa-miR-3612, hsa-miR-3613-3p, hsa-miR-3614-5p, hsa-miR-3616-3p, hsa-miR-3616-5p, hsa-miR-3617-5p,
hsa-miR-3619-3p, hsa-miR-362-3p, hsa-miR-3620-3p, hsa-miR-363-3p, hsa-miR-363-5p, hsa-miR-3646, hsa-miR-3650, hsa-miR-3652, hsa-miR-3658, hsa-miR-3659, hsa-miR-3662, hsa-miR-3663-5p, hsa-miR-3664-3p, hsa-miR-3665, hsa-miR-3666, hsa-miR-3667-3p, hsa-miR-3667-5p, hsa-miR-3668, hsa-miR-367-3p, hsa-miR-367-5p, hsa-miR-3670, hsa-miR-3672, hsa-miR-3674, hsa-miR-3675-3p, hsa-miR-3679-3p,
hsa-miR-3679-5p, hsa-miR-3680-5p, hsa-miR-3681-3p, hsa-miR-3685, hsa-miR-3686, hsa-miR-3688-3p, hsa-miR-3689a-3p, hsa-miR-3689b-3p, hsa-miR-3689c, hsa-miR-3689d, hsa-miR-369-3p, hsa-miR-3691-3p, hsa-miR-3691-5p, hsa-miR-3692-3p, hsa-miR-3714, hsa-miR-371a-3p, hsa-miR-371a-5p, hsa-miR-371b-3p, hsa-miR-371b-5p, hsa-miR-372-3p, hsa-miR-372-5p, hsa-miR-373-3p, hsa-miR-373-5p, hsa-miR-374a-5p, hsa-miR-374b-5p,
hsa-miR-375-3p, hsa-miR-376a-2-5p, hsa-miR-376a-3p, hsa-miR-376a-5p, hsa-miR-376b-3p, hsa-miR-376b-5p, hsa-miR-376c-3p, hsa-miR-376c-5p, hsa-miR-377-5p, hsa-miR-378a-5p, hsa-miR-379-3p, hsa-miR-380-3p, hsa-miR-381-3p, hsa-miR-381-5p, hsa-miR-382-5p, hsa-miR-384, hsa-miR-3909, hsa-miR-3910, hsa-miR-3911, hsa-miR-3913-3p, hsa-miR-3913-5p, hsa-miR-3916, hsa-miR-3919, hsa-miR-3920, hsa-miR-3923,
hsa-miR-3925-3p, hsa-miR-3925-5p, hsa-miR-3926, hsa-miR-3927-3p, hsa-miR-3928-3p, hsa-miR-3929, hsa-miR-3934-5p, hsa-miR-3936, hsa-miR-3937, hsa-miR-3941, hsa-miR-3942-3p, hsa-miR-3943, hsa-miR-3944-5p, hsa-miR-3975, hsa-miR-3978, hsa-miR-410-3p, hsa-miR-411-3p, hsa-miR-411-5p, hsa-miR-412-3p, hsa-miR-423-3p, hsa-miR-423-5p, hsa-miR-424-5p, hsa-miR-425-5p, hsa-miR-4252, hsa-miR-4254,
hsa-miR-4257, hsa-miR-4261, hsa-miR-4266, hsa-miR-4267, hsa-miR-4268, hsa-miR-4269, hsa-miR-4270, hsa-miR-4271, hsa-miR-4272, hsa-miR-4273, hsa-miR-4277, hsa-miR-4279, hsa-miR-4280, hsa-miR-4282, hsa-miR-4283, hsa-miR-4284, hsa-miR-4286, hsa-miR-4287, hsa-miR-4290, hsa-miR-4292, hsa-miR-4295, hsa-miR-4298, hsa-miR-4306, hsa-miR-4307, hsa-miR-4308,
hsa-miR-4313, hsa-miR-4314, hsa-miR-4318, hsa-miR-432-5p, hsa-miR-4327, hsa-miR-4328, hsa-miR-4330, hsa-miR-4420, hsa-miR-4421, hsa-miR-4423-5p, hsa-miR-4424, hsa-miR-4425, hsa-miR-4427, hsa-miR-4429, hsa-miR-4430, hsa-miR-4433a-3p, hsa-miR-4433b-3p, hsa-miR-4434, hsa-miR-4435, hsa-miR-4436a, hsa-miR-4436b-3p, hsa-miR-4441, hsa-miR-4444, hsa-miR-4446-3p, hsa-miR-4446-5p,
hsa-miR-4451, hsa-miR-4456, hsa-miR-4458, hsa-miR-4465, hsa-miR-4468, hsa-miR-4469, hsa-miR-4470, hsa-miR-4473, hsa-miR-4476, hsa-miR-4477a, hsa-miR-4477b, hsa-miR-4478, hsa-miR-4480, hsa-miR-4481, hsa-miR-4483, hsa-miR-4485-5p, hsa-miR-4486, hsa-miR-4487, hsa-miR-4491, hsa-miR-4493, hsa-miR-4495, hsa-miR-449a, hsa-miR-449b-5p, hsa-miR-449c-5p, hsa-miR-4500,
hsa-miR-4501, hsa-miR-4504, hsa-miR-450a-2-3p, hsa-miR-4510, hsa-miR-4511, hsa-miR-4514, hsa-miR-4516, hsa-miR-4517, hsa-miR-451b, hsa-miR-452-3p, hsa-miR-4524a-3p, hsa-miR-4524a-5p, hsa-miR-4524b-3p, hsa-miR-4524b-5p, hsa-miR-4525, hsa-miR-4531, hsa-miR-4534, hsa-miR-4535, hsa-miR-4536-5p, hsa-miR-4537, hsa-miR-454-3p, hsa-miR-454-5p, hsa-miR-455-3p, hsa-miR-455-5p, hsa-miR-4632-5p,
hsa-miR-4633-5p, hsa-miR-4634, hsa-miR-4635, hsa-miR-4638-5p, hsa-miR-4639-5p, hsa-miR-4640-5p, hsa-miR-4642, hsa-miR-4643, hsa-miR-4644, hsa-miR-4645-3p, hsa-miR-4646-3p, hsa-miR-4648, hsa-miR-4649-3p, hsa-miR-4649-5p, hsa-miR-4650-5p, hsa-miR-4657, hsa-miR-4658, hsa-miR-4659a-3p, hsa-miR-4659b-3p, hsa-miR-466, hsa-miR-4662a-5p, hsa-miR-4663, hsa-miR-4665-5p, hsa-miR-4666a-3p, hsa-miR-4666a-5p,
hsa-miR-4666b, hsa-miR-4667-3p, hsa-miR-4668-5p, hsa-miR-4670-3p, hsa-miR-4671-3p, hsa-miR-4676-5p, hsa-miR-4679, hsa-miR-4682, hsa-miR-4683, hsa-miR-4684-5p, hsa-miR-4685-3p, hsa-miR-4689, hsa-miR-4691-3p, hsa-miR-4691-5p, hsa-miR-4692, hsa-miR-4693-3p, hsa-miR-4694-3p, hsa-miR-4695-3p, hsa-miR-4695-5p, hsa-miR-4696, hsa-miR-4697-3p, hsa-miR-4698, hsa-miR-4700-3p, hsa-miR-4701-3p, hsa-miR-4701-5p,
hsa-miR-4706, hsa-miR-4707-3p, hsa-miR-4709-3p, hsa-miR-4709-5p, hsa-miR-4710, hsa-miR-4711-3p, hsa-miR-4712-3p, hsa-miR-4712-5p, hsa-miR-4713-3p, hsa-miR-4714-3p, hsa-miR-4716-5p, hsa-miR-4717-3p, hsa-miR-4717-5p, hsa-miR-4722-3p, hsa-miR-4722-5p, hsa-miR-4723-3p, hsa-miR-4723-5p, hsa-miR-4725-3p, hsa-miR-4726-3p, hsa-miR-4726-5p, hsa-miR-4727-3p, hsa-miR-4728-5p, hsa-miR-4729, hsa-miR-4731-3p, hsa-miR-4731-5p,
hsa-miR-4737, hsa-miR-4738-3p, hsa-miR-4739, hsa-miR-4740-3p, hsa-miR-4742-5p, hsa-miR-4745-5p, hsa-miR-4746-3p, hsa-miR-4747-5p, hsa-miR-4749-5p, hsa-miR-4751, hsa-miR-4752, hsa-miR-4755-3p, hsa-miR-4755-5p, hsa-miR-4756-3p, hsa-miR-4756-5p, hsa-miR-4757-5p, hsa-miR-4760-5p, hsa-miR-4762-3p, hsa-miR-4762-5p, hsa-miR-4768-3p, hsa-miR-4771, hsa-miR-4772-3p, hsa-miR-4773, hsa-miR-4774-3p, hsa-miR-4776-3p,
hsa-miR-4777-5p, hsa-miR-4778-3p, hsa-miR-4779, hsa-miR-4784, hsa-miR-4786-3p, hsa-miR-4786-5p, hsa-miR-4789-3p, hsa-miR-4789-5p, hsa-miR-4793-3p, hsa-miR-4794, hsa-miR-4795-5p, hsa-miR-4796-3p, hsa-miR-4797-5p, hsa-miR-4800-3p, hsa-miR-4800-5p, hsa-miR-4801, hsa-miR-4802-3p, hsa-miR-483-3p, hsa-miR-483-5p, hsa-miR-484, hsa-miR-485-5p, hsa-miR-486-5p, hsa-miR-489-3p, hsa-miR-490-3p, hsa-miR-490-5p,
hsa-miR-491-5p, hsa-miR-492, hsa-miR-493-5p, hsa-miR-494-3p, hsa-miR-494-5p, hsa-miR-495-3p, hsa-miR-496, hsa-miR-497-3p, hsa-miR-497-5p, hsa-miR-498-5p, hsa-miR-4999-3p, hsa-miR-499a-5p, hsa-miR-499b-3p, hsa-miR-5000-3p, hsa-miR-5001-3p, hsa-miR-5004-5p, hsa-miR-5006-3p, hsa-miR-5007-5p, hsa-miR-500a-3p, hsa-miR-500b-3p, hsa-miR-5010-3p, hsa-miR-5010-5p, hsa-miR-5011-5p, hsa-miR-503-5p, hsa-miR-504-3p,
hsa-miR-504-5p, hsa-miR-505-3p, hsa-miR-506-3p, hsa-miR-506-5p, hsa-miR-508-5p, hsa-miR-5087, hsa-miR-5088-3p, hsa-miR-5088-5p, hsa-miR-5089-5p, hsa-miR-509-5p, hsa-miR-5093, hsa-miR-5094, hsa-miR-510-3p, hsa-miR-5100, hsa-miR-511-3p, hsa-miR-512-3p, hsa-miR-512-5p, hsa-miR-513a-5p, hsa-miR-513b-5p, hsa-miR-513c-5p, hsa-miR-514a-3p, hsa-miR-514b-3p, hsa-miR-514b-5p, hsa-miR-515-3p, hsa-miR-516a-5p,
hsa-miR-517-5p, hsa-miR-5186, hsa-miR-5189-5p, hsa-miR-518a-5p, hsa-miR-518d-5p, hsa-miR-518e-5p, hsa-miR-518f-5p, hsa-miR-5192, hsa-miR-5194, hsa-miR-5195-3p, hsa-miR-5196-5p, hsa-miR-5197-5p, hsa-miR-519a-3p, hsa-miR-519a-5p, hsa-miR-519b-3p, hsa-miR-519b-5p, hsa-miR-519c-3p, hsa-miR-519c-5p, hsa-miR-519d-3p, hsa-miR-519e-3p, hsa-miR-520a-3p, hsa-miR-520a-5p, hsa-miR-520b-3p, hsa-miR-520c-3p, hsa-miR-520c-5p,
hsa-miR-520d-3p, hsa-miR-520d-5p, hsa-miR-520e-3p, hsa-miR-520g-3p, hsa-miR-520g-5p, hsa-miR-520h, hsa-miR-522-3p, hsa-miR-522-5p, hsa-miR-523-5p, hsa-miR-524-5p, hsa-miR-525-5p, hsa-miR-526a-5p, hsa-miR-526b-3p, hsa-miR-526b-5p, hsa-miR-527, hsa-miR-532-5p, hsa-miR-539-3p, hsa-miR-541-3p, hsa-miR-542-3p, hsa-miR-544b, hsa-miR-545-3p, hsa-miR-545-5p, hsa-miR-548a-3p, hsa-miR-548ac, hsa-miR-548ae-3p,
hsa-miR-548ag, hsa-miR-548ah-3p, hsa-miR-548ah-5p, hsa-miR-548ai, hsa-miR-548aj-3p, hsa-miR-548aj-5p, hsa-miR-548am-3p, hsa-miR-548ao-5p, hsa-miR-548aq-3p, hsa-miR-548ar-3p, hsa-miR-548at-5p, hsa-miR-548au-3p, hsa-miR-548aw, hsa-miR-548ax, hsa-miR-548az-3p, hsa-miR-548b-3p, hsa-miR-548ba, hsa-miR-548bb-3p, hsa-miR-548c-3p, hsa-miR-548d-3p, hsa-miR-548e-3p, hsa-miR-548e-5p, hsa-miR-548f-3p, hsa-miR-548f-5p, hsa-miR-548g-5p,
hsa-miR-548h-3p, hsa-miR-548j-3p, hsa-miR-548p, hsa-miR-548s, hsa-miR-548x-3p, hsa-miR-548x-5p, hsa-miR-548z, hsa-miR-550a-3-5p, hsa-miR-550a-3p, hsa-miR-550a-5p, hsa-miR-550b-2-5p, hsa-miR-551b-5p, hsa-miR-552-3p, hsa-miR-552-5p, hsa-miR-555, hsa-miR-556-3p, hsa-miR-556-5p, hsa-miR-558, hsa-miR-5580-3p, hsa-miR-5581-3p, hsa-miR-5582-3p, hsa-miR-5582-5p, hsa-miR-5583-3p, hsa-miR-5584-3p, hsa-miR-5584-5p,
hsa-miR-5585-5p, hsa-miR-5586-3p, hsa-miR-5586-5p, hsa-miR-5587-5p, hsa-miR-5588-3p, hsa-miR-5589-3p, hsa-miR-5589-5p, hsa-miR-5590-3p, hsa-miR-561-3p, hsa-miR-562, hsa-miR-567, hsa-miR-5680, hsa-miR-5682, hsa-miR-5683, hsa-miR-5687, hsa-miR-5688, hsa-miR-5690, hsa-miR-5692a, hsa-miR-5692b, hsa-miR-5692c, hsa-miR-5693, hsa-miR-5694, hsa-miR-5696, hsa-miR-5697, hsa-miR-5698,
hsa-miR-5699-3p, hsa-miR-570-5p, hsa-miR-5700, hsa-miR-5702, hsa-miR-5703, hsa-miR-5704, hsa-miR-571, hsa-miR-573, hsa-miR-5739, hsa-miR-574-3p, hsa-miR-574-5p, hsa-miR-575, hsa-miR-578, hsa-miR-579-3p, hsa-miR-580-3p, hsa-miR-580-5p, hsa-miR-581, hsa-miR-583, hsa-miR-584-3p, hsa-miR-586, hsa-miR-587, hsa-miR-588, hsa-miR-590-3p, hsa-miR-590-5p, hsa-miR-593-3p,
hsa-miR-595, hsa-miR-599, hsa-miR-603, hsa-miR-605-3p, hsa-miR-605-5p, hsa-miR-606, hsa-miR-6074, hsa-miR-6077, hsa-miR-6078, hsa-miR-6079, hsa-miR-6080, hsa-miR-6083, hsa-miR-6086, hsa-miR-6089, hsa-miR-610, hsa-miR-612, hsa-miR-6124, hsa-miR-6126, hsa-miR-6127, hsa-miR-6129, hsa-miR-6130, hsa-miR-6131, hsa-miR-6132, hsa-miR-6133, hsa-miR-6134,
hsa-miR-615-3p, hsa-miR-616-5p, hsa-miR-6165, hsa-miR-619-5p, hsa-miR-620, hsa-miR-622, hsa-miR-627-3p, hsa-miR-628-5p, hsa-miR-629-3p, hsa-miR-633, hsa-miR-640, hsa-miR-641, hsa-miR-642a-3p, hsa-miR-642a-5p, hsa-miR-642b-3p, hsa-miR-644a, hsa-miR-646, hsa-miR-6499-3p, hsa-miR-650, hsa-miR-6500-3p, hsa-miR-6501-3p, hsa-miR-6501-5p, hsa-miR-6502-3p, hsa-miR-6504-3p, hsa-miR-6505-5p,
hsa-miR-6506-5p, hsa-miR-6507-3p, hsa-miR-6507-5p, hsa-miR-6508-5p, hsa-miR-651-3p, hsa-miR-6510-5p, hsa-miR-6511a-5p, hsa-miR-6511b-5p, hsa-miR-6512-3p, hsa-miR-6515-3p, hsa-miR-6516-5p, hsa-miR-654-5p, hsa-miR-656-3p, hsa-miR-657, hsa-miR-659-5p, hsa-miR-661, hsa-miR-663a, hsa-miR-664a-5p, hsa-miR-664b-3p, hsa-miR-665, hsa-miR-6715b-5p, hsa-miR-6720-5p, hsa-miR-6721-5p, hsa-miR-6722-3p, hsa-miR-6722-5p,
hsa-miR-6727-3p, hsa-miR-6728-3p, hsa-miR-6729-3p, hsa-miR-6729-5p, hsa-miR-6731-5p, hsa-miR-6732-3p, hsa-miR-6732-5p, hsa-miR-6734-3p, hsa-miR-6734-5p, hsa-miR-6735-3p, hsa-miR-6735-5p, hsa-miR-6736-3p, hsa-miR-6736-5p, hsa-miR-6738-5p, hsa-miR-6741-3p, hsa-miR-6744-3p, hsa-miR-6744-5p, hsa-miR-6745, hsa-miR-6747-3p, hsa-miR-6748-3p, hsa-miR-6748-5p, hsa-miR-6749-3p, hsa-miR-675-3p, hsa-miR-6751-3p, hsa-miR-6752-3p,
hsa-miR-6752-5p, hsa-miR-6754-3p, hsa-miR-6754-5p, hsa-miR-6756-5p, hsa-miR-6757-5p, hsa-miR-6758-3p, hsa-miR-6759-3p, hsa-miR-676-3p, hsa-miR-676-5p, hsa-miR-6762-5p, hsa-miR-6763-5p, hsa-miR-6764-5p, hsa-miR-6765-5p, hsa-miR-6766-5p, hsa-miR-6768-5p, hsa-miR-6769a-3p, hsa-miR-6769a-5p, hsa-miR-6769b-3p, hsa-miR-6769b-5p, hsa-miR-6770-5p, hsa-miR-6776-5p, hsa-miR-6778-3p, hsa-miR-6778-5p, hsa-miR-6779-5p, hsa-miR-6780a-3p,
hsa-miR-6780a-5p, hsa-miR-6780b-5p, hsa-miR-6781-3p, hsa-miR-6784-3p, hsa-miR-6785-5p, hsa-miR-6787-3p, hsa-miR-6787-5p, hsa-miR-6788-3p, hsa-miR-6788-5p, hsa-miR-6790-3p, hsa-miR-6790-5p, hsa-miR-6791-3p, hsa-miR-6791-5p, hsa-miR-6792-3p, hsa-miR-6793-3p, hsa-miR-6795-3p, hsa-miR-6798-5p, hsa-miR-6799-5p, hsa-miR-6800-3p, hsa-miR-6800-5p, hsa-miR-6801-3p, hsa-miR-6802-3p, hsa-miR-6802-5p, hsa-miR-6805-5p, hsa-miR-6806-5p,
hsa-miR-6807-3p, hsa-miR-6807-5p, hsa-miR-6808-3p, hsa-miR-6808-5p, hsa-miR-6810-3p, hsa-miR-6810-5p, hsa-miR-6811-5p, hsa-miR-6814-5p, hsa-miR-6815-5p, hsa-miR-6816-3p, hsa-miR-6816-5p, hsa-miR-6817-3p, hsa-miR-6818-3p, hsa-miR-6818-5p, hsa-miR-6819-3p, hsa-miR-6820-3p, hsa-miR-6821-3p, hsa-miR-6823-5p, hsa-miR-6825-5p, hsa-miR-6826-3p, hsa-miR-6828-3p, hsa-miR-6828-5p, hsa-miR-6829-3p, hsa-miR-6831-5p, hsa-miR-6832-3p,
hsa-miR-6832-5p, hsa-miR-6833-5p, hsa-miR-6834-5p, hsa-miR-6836-3p, hsa-miR-6836-5p, hsa-miR-6837-3p, hsa-miR-6838-5p, hsa-miR-6840-3p, hsa-miR-6842-5p, hsa-miR-6843-3p, hsa-miR-6845-3p, hsa-miR-6845-5p, hsa-miR-6846-5p, hsa-miR-6847-3p, hsa-miR-6847-5p, hsa-miR-6848-3p, hsa-miR-6848-5p, hsa-miR-6849-3p, hsa-miR-6851-5p, hsa-miR-6852-3p, hsa-miR-6854-3p, hsa-miR-6856-3p, hsa-miR-6857-5p, hsa-miR-6858-3p, hsa-miR-6858-5p,
hsa-miR-6859-5p, hsa-miR-6860, hsa-miR-6861-3p, hsa-miR-6861-5p, hsa-miR-6862-3p, hsa-miR-6864-3p, hsa-miR-6864-5p, hsa-miR-6865-3p, hsa-miR-6865-5p, hsa-miR-6866-3p, hsa-miR-6867-5p, hsa-miR-6869-5p, hsa-miR-6870-5p, hsa-miR-6871-3p, hsa-miR-6872-3p, hsa-miR-6873-3p, hsa-miR-6875-3p, hsa-miR-6875-5p, hsa-miR-6876-5p, hsa-miR-6877-3p, hsa-miR-6878-3p, hsa-miR-6878-5p, hsa-miR-6879-3p, hsa-miR-6879-5p, hsa-miR-6880-5p,
hsa-miR-6881-3p, hsa-miR-6881-5p, hsa-miR-6882-5p, hsa-miR-6883-5p, hsa-miR-6884-5p, hsa-miR-6887-3p, hsa-miR-6888-5p, hsa-miR-6890-3p, hsa-miR-6891-5p, hsa-miR-6892-3p, hsa-miR-6893-5p, hsa-miR-6894-5p, hsa-miR-6895-3p, hsa-miR-6895-5p, hsa-miR-7-1-3p, hsa-miR-7-2-3p, hsa-miR-7-5p, hsa-miR-708-3p, hsa-miR-708-5p, hsa-miR-7106-3p, hsa-miR-7106-5p, hsa-miR-7108-3p, hsa-miR-7109-3p, hsa-miR-7110-3p, hsa-miR-7110-5p,
hsa-miR-7111-3p, hsa-miR-7111-5p, hsa-miR-7114-3p, hsa-miR-7151-3p, hsa-miR-7151-5p, hsa-miR-7152-5p, hsa-miR-7153-5p, hsa-miR-7154-3p, hsa-miR-7156-5p, hsa-miR-7158-5p, hsa-miR-7161-3p, hsa-miR-744-3p, hsa-miR-744-5p, hsa-miR-758-3p, hsa-miR-759, hsa-miR-764, hsa-miR-765, hsa-miR-766-3p, hsa-miR-766-5p, hsa-miR-767-3p, hsa-miR-767-5p, hsa-miR-770-5p, hsa-miR-7703, hsa-miR-7843-3p, hsa-miR-7843-5p,
hsa-miR-7845-5p, hsa-miR-7847-3p, hsa-miR-7850-5p, hsa-miR-7851-3p, hsa-miR-7854-3p, hsa-miR-7855-5p, hsa-miR-7973, hsa-miR-7977, hsa-miR-7978, hsa-miR-8055, hsa-miR-8056, hsa-miR-8061, hsa-miR-8064, hsa-miR-8065, hsa-miR-8066, hsa-miR-8067, hsa-miR-8069, hsa-miR-8070, hsa-miR-8071, hsa-miR-8075, hsa-miR-8080, hsa-miR-8082, hsa-miR-8085, hsa-miR-8485, hsa-miR-874-5p,
hsa-miR-875-5p, hsa-miR-877-3p, hsa-miR-877-5p, hsa-miR-885-5p, hsa-miR-887-5p, hsa-miR-889-3p, hsa-miR-890, hsa-miR-892b, hsa-miR-892c-5p, hsa-miR-9-3p, hsa-miR-9-5p, hsa-miR-92a-1-5p, hsa-miR-92a-2-5p, hsa-miR-92a-3p, hsa-miR-92b-3p, hsa-miR-92b-5p, hsa-miR-93-3p, hsa-miR-93-5p, hsa-miR-935, hsa-miR-936, hsa-miR-937-5p, hsa-miR-939-3p, hsa-miR-939-5p, hsa-miR-940, hsa-miR-941,
hsa-miR-942-3p, hsa-miR-944, hsa-miR-95-5p, hsa-miR-9500, hsa-miR-96-3p, hsa-miR-96-5p, hsa-miR-98-3p, hsa-miR-98-5p, hsa-miR-99b-5p

microRNA set: ubiquitin binding (GO:0043130)
